Organism: Homo sapiens
Source: Human Protein Atlas

Genes (14):
- ATP1A1 (ATPase Na+/K+ transporting subunit alpha 1)
- ATP1A2 (ATPase Na+/K+ transporting subunit alpha 2)
- ATP1A3 (ATPase Na+/K+ transporting subunit alpha 3)
- ATP1A4 (ATPase Na+/K+ transporting subunit alpha 4)
- ATP1B1 (ATPase Na+/K+ transporting subunit beta 1)
- ATP1B2 (ATPase Na+/K+ transporting subunit beta 2)
- ATP1B3 (ATPase Na+/K+ transporting subunit beta 3)
- FXYD1 (FXYD domain containing ion transport regulator 1)
- FXYD2 (FXYD domain containing ion transport regulator 2)
- FXYD3 (FXYD domain containing ion transport regulator 3)
- FXYD4 (FXYD domain containing ion transport regulator 4)
- FXYD5 (FXYD domain containing ion transport regulator 5)
- FXYD6 (FXYD domain containing ion transport regulator 6)
- FXYD7 (FXYD domain containing ion transport regulator 7)

Gene class: Sodium/potassium transport
